Set: RIC(WBbt:0006834)
Species: Caenorhabditis elegans
Database: WormEnrichr library Anatomic Associations WormBase 2018
Set type: genes associated with an anatomical structure

Genes (33):
hlh-2, mgl-3, ntr-1, ser-6, top-1, ncr-1, mod-1, lin-11, nlp-7, rig-1, wrk-1, madd-4, mbr-1, flp-7, che-7, flp-22, dop-3, inx-19, tbh-1, cat-1, unc-9, cylc-2, ntc-1, crtc-1, cam-1,
tdc-1, nlp-57, rig-6, fax-1, ser-1, unc-7, ser-2, dkf-2
